Organism: Mus musculus
Source: Mouse Genome Informatics, Mammalian Phenotype annotations of single-gene genotypes

Genes whose perturbation gives this phenotype (8):
- Vcp (valosin containing protein): Vcp<tm1.1Hiok>/Vcp<+> PMID:34130995
- Chmp2b (charged multivesicular body protein 2B): Chmp2b<tm1.1Hiok>/Chmp2b<+> PMID:34130995
- Grn (granulin): Grn<tm1.1Hiok>/Grn<+> PMID:34130995
- Kcnq2 (potassium voltage-gated channel, subfamily Q, member 2): Kcnq2<tm1.1Lvi>/Kcnq2<+> PMID:32239694
- Tardbp (TAR DNA binding protein): Tardbp<tm1.1Hiok>/Tardbp<+> PMID:34130995
- Tubb2a (tubulin, beta 2A class IIA): Tubb2a<em1Rstot>/Tubb2a<em1Rstot> PMID:31386652; Tubb2a<em2Rstot>/Tubb2a<em2Rstot> PMID:31386652
- Pcdha: Pcdha<tm3Tyag>/Pcdha<tm3Tyag> PMID:19625505
- Tubb2b (tubulin, beta 2B class IIB): Tubb2b<em1Rstot>/Tubb2b<em1Rstot> PMID:31386652

Further genes annotated to more specific terms (3):
Kptn, Magee2, Trappc9

Phenotype: abnormal primary motor cortex morphology
any structural anomaly of the part of the cerebral cortex that receives projections from the motor thalamus and which projects to motor neurons in the brainstem and spinal cord; the primary motor cortex, or M1, is located on the precentral gyrus and on the anterior paracentral lobule on the medial surface of the brain
Identifier: MP:0012448
Synonyms: motor cortex
Parent terms: is a abnormal cerebral cortex morphology; is a abnormal precentral gyrus morphology
Child terms with annotated genes: increased primary motor cortex size (2); decreased primary motor cortex size (1)
